microRNA set: NUP85
Species: Homo sapiens
Database: miEAA, NPInter mature

microRNAs (17):
hsa-miR-1224-3p hsa-miR-125a-3p hsa-miR-125b-5p hsa-miR-216a-3p hsa-miR-27b-3p hsa-miR-296-3p hsa-miR-324-3p hsa-miR-362-5p hsa-miR-378a-5p hsa-miR-378c hsa-miR-378d hsa-miR-378h hsa-miR-378i hsa-miR-422a hsa-miR-4319 hsa-miR-490-3p hsa-miR-744-3p
